GO term: Rpd3L-Expanded complex
Species: Sus scrofa
Database: Gene Ontology annotations
Description: A protein complex that contains a histone deacetylase and is part of the chromatin remodeling machinery. In Saccharomyces cerevisiae this complex contains the Rpd3p, Sin3p, Ume1p, Pho23p, Sap30p, Sds3p, Cti6p, Rxt2p, Rxt3p, Dep1p, Ume6p, Ash1p, Dot6p, Snt1, Sif2p, Set3p, Hos2p, Tos4p and Tod6p proteins.
Identifier: GO:0070210
Synonyms: Clr6-LE complex
Parent terms: is a histone deacetylase complex; part of nuclear chromosome; part of chromatin
Aspect: cellular component
Evidence codes: IBA biological aspect of ancestor

Genes annotated directly (2):
- KMT2E (lysine methyltransferase 2E (inactive)): part of, IBA
- SETD5 (SET domain containing 5): part of, IBA
